Organism: Mus musculus
Source: MSigDB 2026.2.Mm, Mammalian Phenotype Ontology

Members (9):
- Ccbe1 (collagen and calcium binding EGF domains 1)
- Cpeb4 (cytoplasmic polyadenylation element binding protein 4)
- Ikzf1 (IKAROS family zinc finger 1)
- Ing5 (inhibitor of growth family, member 5)
- Jarid2 (jumonji and AT-rich interaction domain containing 2)
- Mcm3 (minichromosome maintenance complex component 3)
- Mir451a (microRNA 451a)
- Spi1 (Spi-1 proto-oncogene)
- Ttc7 (tetratricopeptide repeat domain 7)

Gene set: MP_ABNORMAL_FETAL_DERIVED_DEFINITIVE_ERYTHROCYTE_MORPHOLOGY
any structural anomaly of a fetal liver derived enucleated erythrocyte, which matures in macrophage islands within the liver, enucleates, and then enters the bloodstream; these resemble adult erythrocytes in that they are small (3- to 6- times smaller than primitive erythrocytes) and produce adult hemoglobins
Exact source: MP:0011240
